Organism: Caenorhabditis elegans
Source: Gene Ontology annotations
Aspect: biological process
Evidence codes: IEA electronic annotation

Genes annotated directly (1):
- secs-1 (O-phosphoseryl-tRNA(Sec) selenium transferase): involved in, IEA

GO term: conversion of seryl-tRNAsec to selenocys-tRNAsec
The modification process that results in the conversion of serine, carried by a specialized tRNA(ser) (which can read a UGA anticodon), to selenocysteine.
Identifier: GO:0001717
Parent terms: is a charged-tRNA amino acid modification
